Transcription factor: TBX5 (T-box transcription factor 5)
Species: Homo sapiens
Database: ChEA3 tissue library, all tissues
Content: genes co-expressed with the factor in samples of this tissue

Co-expressed genes (299):
MYH6, POPDC2, CHRM2, HSPB7, PLN, MYL7, MYL4, MYZAP, MYOZ2, SCN5A, MYBPC3, ALPK2, MMP11, NPPA, HRC, NEBL, ASPN, NKX2-5, LUM, TECRL, CSRP3, TNNI3, RYR2, CASQ2, MYL9,
FHOD3, PALM2AKAP2, HHATL, RP11-415I12.2, MYL3, ADCY5, MYOCD, LDB3, KANK2, LAMA2, NPY6RP, FABP3, FHL2, ANKRD1, EFEMP2, SLC41A1, SYNPO2L, DKK3, SMYD1, NMRK2, UNC45B, CACNA1C, MYOM1, BMP10, TNNT2,
XIRP1, CKMT2, PPP1R12B, PKP2, MYLK, ATP2B4, TWIST2, LMO7, LAMB2, SBK2, TNNC1, LIMS2, OSR2, ADGRD1, NPPB, TNFRSF11B, ATP2A2, SPHKAP, TNNI3K, TSPAN9, TBX3, NID2, HSPB3, AC013461.1, PSG5,
CD248, PGM5, MYH7, MRGPRF, SLC27A6, SLC4A3, COL1A1, FBLN5, ANGPTL2, GAS6, PDLIM5, CORIN, ADGRA2, MXRA8, STYXL2, USP53, HCG4, PDE1C, ACTN2, SLC25A4, RECK, CEMIP, COL6A3, ARMC9, ADAM33,
DDR2, CSDC2, TBX20, MYOM2, LRRC10, JPH2, COPZ2, CTNNA3, PARVA, FRMD6, EHD2, SORBS2, HCN4, ADPRHL1, CITED2, VASN, CAVIN1, SMPX, FBLN1, PODN, PDGFRB, SSTR1, CTSK, POPDC1, MLIP,
FBLN2, TNS1, MAP4, SH3PXD2A, HEG1, CMYA5, FSTL1, NEK7, PXDNL, NEXN, GJA3, PAMR1, RHOQ, KIAA1217, BDNF, ADAMTS1, EXT1, MYBPHL, PTPN21, SLC8A1, SNTA1, TCAP, COL16A1, MXRA5, RBPMS,
PALLD, THSD4, EPAS1, KIF26B, GREM1, COL12A1, CRIM1, PRRX2, SRL, COL6A2, NKX3-2, ARHGEF17, LAMC1, MKX, PCOLCE, STAT2, OXTR, MYLK3, LAYN, MXRA7, DSEL, SLIT3, C1R, KIF13A, ADCY6,
LMOD2, MB, KCNIP2, C1orf198, PRSS42P, HAND2, TPM1, FKBP9, LOX, EVC, TGFB1I1, PRRX1, ITGB1BP2, PAM, SYNPO, THBS1, SH2D4A, PRSS44P, MRC2, COL6A1, SAMD4A, TIMP2, ZCCHC24, CKAP4, CDH11,
SGCG, C14orf180, LOXL1, FGF5, CREB3L1, RP3-405J10.2, TTN, CTHRC1, PTP4A3, LRP1, IRAG1, WNT5A, LGALS1, HSPB6, VEGFC, RBM24, COL11A1, MRAS, MSRB3, CLIC5, GNAT2, ACCSL, ZBTB47, JCAD, EMILIN1,
SORBS1, ACKR4, SVEP1, ALPK3, HSPB8, SPEG, TUBB8P7, SOCS5, SBK3, LBH, IGFBP6, TOM1L2, MMP2, CCDC141, FILIP1, KPNA7, TUBB7P, LTBP1, FBXO40, SVIL, EBLN1, NLRP9, COL1A2, MFN2, CNN1,
TWIST1, KIF1C, CFL2, TRAM2, THY1, DCN, NLRP4, RRAD, IGFBP4, ENTREP1, TPM2, KLHL31, FAM114A1, FBXL7, TMTC1, SLC12A4, MFGE8, C1QTNF1, ACTL8, ADAMTS2, TRIM77, TAGLN, SCARF2, FBN1, LPAR1,
WNT5B, SYDE1, CALU, GATA4, MFAP4, PDE4DIP, MYO18B, TEAD1, PMP22, CALD1, SH3RF2, NFATC4, ANTXR1, GDF9, LAMA4, PCDHGB5, PDGFRA, TECTA, CDK15, GPC1, TWSG1, H3-7, NLRP11, H1-8
